urothelial
Homo sapiens, Harmonizome dataset GeneRIF Biological Term Annotations

Set type: biological term
Association: gene-biological term associations from literature-supported statements describing functions of genes
Measurement: association by literature curation

Genes (298):
ACSL5, ACVR1, ADRB1, ADRB2, ADRB3, AHR, AKR1C3, AKT1, ALDH1A1, ALKBH2, ALKBH3, ALKBH8, ANXA1, ANXA2, ANXA3, APC, AQP3, AR, ARID1A, AS3MT, AURKA, BAX, BCL2, BECN1, BIRC5,
BMP10, BMP2, BSG, CA9, CALR, CASP3, CAV1, CBX7, CCND1, CCND3, CCNE1, CD24, CD274, CD276, CD44, CD47, CD74, CD82, CDC20, CDH1, CDH2, CDKN1B, CDKN1C, CDKN2A, CEACAM1,
CEACAM5, CFLAR, CHRM2, CHRM3, CHRNA7, CIP2A, CKAP4, CKS1BP7, CLDN1, CLDN3, CLDN4, CLDN7, CNR1, CRP, CSE1L, CTNNB1, CTNNBIP1, CTSB, CTSD, CXCL12, CXCL8, CXCR4, CYP1A1, CYP1A2, CYP2E1,
DAB2, DAB2IP, DAPK1, DAXX, DICER1, DROSHA, DSC2, DUSP1, EGF, EGFR, EIF5A2, ELF3, EMP2, EPCAM, ERBB2, ERCC1, ERCC2, ERVW-1, ETS1, EZH2, EZR, F2, F2R, FABP4, FAS,
FASLG, FCGR2A, FGF10, FGF2, FGF7, FGFR1, FGFR3, FHIT, FLT4, FN1, FOS, FOXA1, FOXO3, FSCN1, GATA3, GPC3, GPR55, GSK3B, GSTA1, GSTM1, GSTO1, GSTO2, GSTP1, GSTT1, GZMB,
HBEGF, HDAC2, HDAC6, HDAC8, HEMK2, HEPACAM, HIF1A, HMOX1, HNF1B, HOTAIR, HRAS, HSPA4, HSPB1, ICAM1, IGBP1, IGF2BP3, IGFBP5, IL10, IRF1, ITGB1, JAG2, JUN, KISS1, KIT, KLF4,
KRT14, KRT15, KRT19, KRT20, KRT34, KRT7, LDHB, LRP1B, MAD2L1, MAGEA10, MALAT1, MAPK1, MAPK3, MAPK8, MAPK8IP1, MCL1, MDM2, MDM4, MED19, MET, MIF, MIR10A, MIR145, MIR152, MIR200B,
MIR31, MIR452, MKI67, MMP3, MMP9, MPO, MSH2, MTHFR, MTOR, MTR, MUC1, MUC16, MYB, NCOA1, NCOA2, NCOA3, NEWENTRY, NF1, NFKB1, NOS2, NQO1, NUMA1, OCLN, OGG1, OIT3,
PAK1, PARVB, PAX2, PAX8, PCDH7, PDCD1, PDE5A, PDE9A, PDGFRA, PIEZO1, PIK3CA, PIK3CG, PIK3R1, PINX1, PLK1, PODXL, PPARA, PPARG, PPL, PREP, PRKDC, PRMT5, PTEN, PTGS2, PTMA,
PXN, RAC1, RB1, RBM3, RECK, RIN1, RPSA, RSF1, RUNX3, S100P, SATB1, SDC1, SDCBP, SERPINB5, SERPINF1, SFRP1, SH3GL2, SHH, SKP2, SLC19A1, SLC45A3, SMTN, SNAI1, SNCG, SNRPE,
SOCS3, SOX2, SPARC, SPINK1, SPP1, STAG2, STAT1, STAT3, STMN1, SULT1A1, TARBP2, TERT, TGFBI, TGFBR3, TGIF1, THBS1, TIMP2, TLR4, TNC, TNFRSF11B, TNFSF10, TP53, TP63, TRPV1, TRPV2,
TSC2, TWIST1, UBE2M, UCHL1, UMOD, UPK1B, UPK2, UPK3A, VASH1, VEGFA, VEGFC, VEGFD, VGF, VTN, WNT1, WNT5A, XPO5, XRCC1, XRCC4, YAP1, YBX1, ZEB1, ZEB2
